# ABT-737

Organism: Homo sapiens
Source: DSigDB
Evidence: ChEMBL activity

Targets (1):
- BCL2L1 (BCL2 like 1)
